Organism: Homo sapiens
Source: Harmonizome dataset InterPro Predicted Protein Domain Annotations
Set type: protein domain
Association: protein-protein domain associations by sequence similarity to domain signatures
Measurement: association by computational motif search

Genes (45):
ESR1, ESR2, ESRRA, ESRRB, ESRRG, HNF4A, HNF4G, NR0B1, NR0B2, NR1D1, NR1D2, NR1H2, NR1H3, NR1H4, NR1I2, NR1I3, NR2C1, NR2C2, NR2E1, NR2E3, NR2F1, NR2F2, NR2F6, NR3C1, NR4A1,
NR4A2, NR4A3, NR5A1, NR5A2, NR6A1, PGR, PPARA, PPARD, PPARG, RARA, RARB, RARG, RORA, RORC, RXRA, RXRB, RXRG, THRA, THRB, VDR

Set: Steroid hormone receptor
Link: https://www.ebi.ac.uk/interpro/entry/IPR001723
